Loeys-Dietz syndrome 6
Homo sapiens, GenCC gene-disease validity submissions

Identifier: MONDO:0030500

Genes (1):
- SMAD2 (SMAD family member 2): moderate (autosomal dominant, Ambry Genetics); strong (autosomal dominant, Ambry Genetics); definitive (autosomal dominant, ClinGen) PMID:8980228 PMID:9311995; strong (autosomal dominant, Labcorp Genetics (formerly Invitae)) PMID:26247899 PMID:28283438; 1 more
